Disease: Otofaciocervical syndrome without thymic hypoplasia
Species: Homo sapiens
Database: Orphanet rare diseases and associated genes
Identifier: ORPHA:720341
Parent terms: is a Otofaciocervical syndrome

Associated genes (1):
- EYA1 (EYA transcriptional coactivator and phosphatase 1): disease-causing germline mutation(s), PMID:16441263
